Regulon: AT4G37180 binding targets (part 2 of 2)
Species: Arabidopsis thaliana
Database: Plant Cistrome DAP-seq (O'Malley et al. 2016)
Family: G2like
Product: Homeodomain-like superfamily protein
GEO sample: GSM1925300
Assay: DAP-seq on native, methylated leaf genomic DNA
Peaks: 13964
Target rule: peak summit from 1,000 bp upstream to 200 bp downstream of the gene start

Genes with a peak near their start, continued:
AT1G78420, AT1G15230, SCPL9, AT3G01260, AT2G13272, GUS1, UBC18, AT4G17070, TRP1, AT1G33415, MGT4, AT3G53470, HDG1, AT5G46230, MED21, AT1G45180, RAB1A, MBF1C, AT5G48550, AT4G11985, AT3G46850, AT2G39690, AT5G17360, AT3G55605, AT1G30250,
AT1G50000, MGT9, AT3G18310, FRB1, AT1G73602, AT5G36300, AT3G17370, AT5G56940, MAG1, GRF9, AT4G14530, SAG18, UPS1, AT2G36970, G6PD4, AT3G27570, NIT4, RPS5A, AT4G18930, AT5G28320, AT4G19880, AT1G74456, AT5G50423, GAD5, AT4G24780,
AT4G14385, AT4G04360, GEX1, HAM4, PLAT3, AT2G25625, HT1, AT3G07710, AT1G56085, ATSYTF, MIR395e, CPSUFE, AT5G45490, AT1G74929, MBF1A, AT5G15390, AT5G54920, AT1G19690, CYP714A2, AT5G19340, XTH19, AT3G05320, GLR1.3, STIPL1, CYCP4;2,
RL1, AT4G22120, AT4G10080, ARF6, AT5G11490, AT3G04930, AT3G52920, AT2G43460, AT5G54890, LZF1, MIR828, AT5G42450, AT1G28530, AT1G68670, AT3G19920, TUB2, PEX3-1, AT2G44640, AT5G37670, NAC042, AT1G10780, PSAH-1, NAP57, AT2G37195, AT2G03930,
AT2G35480, AT5G16950, TUB9, AT5G10970, AZG1, AT5G50140, COBL6, AT5G25625, BAG5, AT3G09590, AT5G17250, AT1G73450, AT1G55680, AT2G28080, AT5G66052, AT1G14330, FWA, AT2G40390, FANCM, AT2G33815, AT1G19200, AT1G66060, AT5G10020, bZIP23, AT2G46190,
AT5G56570, AT5G42770, AT2G01023, AT3G13150, SGP1, AT4G34630, CIPK7, SUVH4, CHL, AT5G47190, AT5G05750, GATA20, HAI2, AT1G63220, AT1G20230, LHCA1, AT3G05425, AT3G57980, AT2G38740, ATL6, AT5G60240, AT1G11765, AT4G30490, AT3G09580, AT5G06480,
scpl23, AT5G10620, AT3G54450, BIP2, RGLG3, AT1G26640, AT3G62630, SHS1, NF-YA7, AT3G28460, AT2G31050, SCE1, AT5G05070, AT1G15030, AT1G72030, AT4G11550, PSAD-2, AT2G31040, AT5G26990, EMB1873, APR2, UPS5, AT4G07675, SRC2, AT4G29250,
AT3G50170, AT5G40020, AT3G55870, ENDO2, AT5G51270, AT4G26620, E1 ALPHA, AT3G57062, AT4G12220, AT5G07572, RPA, AT3G59910, AT5G60940, GH9B13, AT2G02520, AT1G71000, AT1G06640, ENODL6, CRT1a, AT5G05985, UEV1D-4, AT1G67620, LFR, AT5G05365, AT5G44585,
AT3G12850, AT1G21738, TGA3, AT4G29360, AT3G23950, AT5G56200, AT5G56190, AT1G23770, AT2G41225, AT1G19210, AT5G23400, AT4G25870, AT5G39220, RS31a, AT5G37270, EDR1, AT4G20880, LAC10, AT5G37920, AT1G26100, AT5G11080, CRK12, AT5G04120, AT1G29830, AT3G12370,
GATA15, AT1G01570, AT1G61415, AT1G11480, AT4G19430, AT5G40320, AT5G54630, CYTC-1, OLEO2, AT1G10090, sks3, AT3G58240, CRF8, AT5G63070, STP2, AT4G22265, PAP5, RER1B, MIR162a, EYE, AT2G40350, AT1G25300, AT2G18240, AT5G47435, AT3G10030,
SYP72, CYP71B36, AT3G27220, AT3G08680, AZG2, CIPK19, AT1G69730, AT4G37830, PHYE, AT4G00390, AT5G51170, AT4G11990, SPA2, AT1G63480, TRM82, AT2G10921, ER, VTI13, AT5G35460, AT2G42650, NRT2.4, SEC22, SCPL12, PGSIP1, GATA5,
ZIP5, STZ, AT5G56670, XTH10, PLC5, RECQL2, AT5G50000, AT5G65900, AT1G21010, AT4G39290, AT1G19373, MT1B, APO3, AT4G15885, AT1G53163, AT4G31880, AT2G42270, MAC5B, AT5G59860, AT5G66817, AT5G47740, CRF11, AT1G68820, AT1G51860, TBP1,
AT2G05760, BLH3, AT1G63660, AT1G16810, ANK1, AT2G43450, ZF2, AT5G42740, AT1G12030, AT1G54530, AT2G30460, TET2, BZIP60, AT3G51720, AAP8, OTP82, CYP96A14P, AT1G20790, GFAT, AT3G55485, AT4G29970, NAC006, AT1G66210, RR12, AT5G18770,
AT5G50136, AT4G03610, EIL2, AT5G13410, AT1G03650, AT4G01865, AT4G27840, PCL1, AT3G13223, AT5G04920, AT5G28442, SAP7, AT3G02840, SKL2, AT1G02480, AT1G29710, NAC13, AT2G25560, AT3G12860, AT3G07273, AT4G27870, FBD1, AT4G24810, AT2G14255, AT5G66340,
GSTL2, AT3G55760, AT1G02952, AT2G43180, AT2G33710, AT4G37690, AT1G19660, DRL1, PPCK2, DRT102, AT1G03960, AT1G71140, AT4G26810, AT2G35580, GSTF10, AT1G74580, AT1G72175, AT2G03740, SDP1-LIKE, PEPR1, AT5G44970, AT5G41250, AT1G17450, MLO14, LCR56,
AT1G24420, AT1G33900, AT2G19050, AT2G31090, ABCC15, AT1G34320, PECT1, AT2G30766, AT3G61680, AT2G05600, AT5G42825, AT2G16360, AT4G27980, AT5G53592, AT1G28500, MGD2, AT3G11490, AT5G05795, ALS3, PLDP2, AT1G70209, AT2G31490, AT1G14710, NPC4, AT1G24068,
AT5G46130, AT1G24580, AT2G21250, AT4G37090, ATCAD4, PSBQA, DGAT2, AT1G01130, AT2G02148, AT3G10430, CYP705A18, PAE1, AT3G09863, CDS2, AT5G11970, AT5G61360, AT5G62960, AT1G65483, AT2G17880, AT1G10588, AT3G62850, AT2G39130, sks5, AT5G50120, UCC2,
AT5G08360, BLH4, AILP1, PRA1.G1, AGT2, IDH2, AT2G24020, AT1G61310, AT2G19060, AT4G32230, 5PTASE11, NDC1, AT1G23140, AT3G15395, AT4G32350, TCP2, AT5G03330, AT5G07020, AT1G23940, AT1G43600, AT2G39490, AT4G26005, AT5G57700, AT5G26220, AT2G43600,
AT3G11285, AT1G12450, SQE2, AT3G05170, AT5G56975, RIP4, AT4G31805, AT3G03790, AT3G15430, LLG2, CK1, PAP17, CYP88A3, AT4G14170, AT2G33090, NSP5, AT3G13030, AT2G30120, AT1G07485, AT4G36945, AT5G46170, COX15, AT3G15710, AT1G68410, AT3G30456,
AT5G66050, AT4G02180, ARFA1F, AT5G02280, AT2G17020, AT5G44705, AT1G34070, ENO1, AT4G11750, LHCB4.1, AT1G80910, AT5G50990, AT4G11190, AT2G15710, AT5G43455, AT1G54980, AT2G12977, AT3G26040, PP2A-1, AT2G35310, ACT2, AT1G49975, AT1G19750, AT3G01570, AT1G19620,
KEU, CYP71B25, GATA10, AT3G60260, UDG4, AT2G32970, AT1G07440, SYP42, PHT1;4, AT5G40855, KCS17, SBH1, AT5G22560, AT5G02960, AT4G30600, AT5G39240, HSFB4, AT1G15790, AT4G10400, C/VIF2, AT4G29710, AT5G17980, PFA-DSP4, LOH1, AT3G45245,
ARAD2, AT2G14460, FSD3, AT5G11660, AT5G40530, CRD1, AT1G62181, XT2, AT5G62890, CaS, EMB2754, AT2G43860, AT1G66070, AT2G31710, AT4G12590, AT5G24890, PUB39, SAUR15, CLPR4, AT5G37460, ABCI11, YSL7, CNX2, AT4G23432, AT5G16130,
VPS26B, LOG1, ATSPS4F, AT3G30580, AT1G50100, AT4G37180, AT5G04700, AT4G09647, AT2G46495, DYT1, AT5G15320, AT4G16630, CDKE;1, IGPD, AT4G30830, AGL97, AT1G76350, AT3G49540, AT3G07940, AT4G18110, CIP1, AT5G65495, AT2G17030, AT5G16420, SUVH1,
AT1G55630, AT3G49900, NF-YA10, AT5G59940, EXPB3, AT5G18940, AT5G62060, AT2G19150, INO, AT2G32840, AT3G27880, VSP2, XERICO, AT1G75295, AT5G41510, AT4G27250, NUB1, AT5G64572, AT5G41560, AT5G06265, AT3G09620, AT1G67238, AT1G45165, NUDT16, AT4G29370,
AT5G21005, ETR1, ILL1, LCR53, AT5G50010, AT2G45412, AT4G36850, CPK17, AT5G45280, RLK4, AT3G09500, AT4G28362, AT1G18382, PHT4;3, AT2G42388, AT3G11770, AT2G44770, SR1, AT5G51130, AT5G57885, UGT84A3, VLN5, AT2G04650, AT5G37570, RGL1,
AT4G22840, AT4G38060, AT5G51440, AT5G23600, AT3G16510, AT1G68030, AT3G50640, AT2G04045, TAS2, AT5G39430, AT3G18570, AT1G70600, EDA5, AGP40, EGL3, CPK27, AT4G38900, AT2G28430, TOC132, AT2G28330, AT2G16250, MTR4, SIS3, AT1G68440, AT2G19220,
AT1G50880, AT5G60430, GAE3, SAUR28, WRKY55, AT2G45126, DUR3, HMT-1, AT1G28690, QKY, AT4G19770, GCP2, BAP2, CYP78A6, B120, AT2G29679, AT3G46614, PEX11D, AT2G20210, GSO1, NF-YB12, AT2G16490, AT5G49530, ATK1, SUMO2,
AT5G28220, MYB31, AT5G60963, AT3G30730, RL2, AT1G33970, MEE49, AT1G29490, AT4G27700, AT1G26200, AT1G45160, AT3G20380, LCR66, XRCC2, AT4G19180, AT4G09520, SNF7.1, AT3G25790, AT3G16040, AT2G27720, AT5G62900, AT1G32140, AT1G67150, AT3G25720, USP,
AT1G04000, AT3G57060, AT5G57640, AT1G33830, PDCB5, AT3G44755, MIR833a, AT1G30880, AT1G05894, AT1G11500, AT3G17380, MIR172e, AT5G44400, AT1G72620, RPL27AB, GYRB3, AT5G58020, AT1G55760, AT4G08910, NAP, AT1G23650, AT3G09360, AT2G17060, ERD9, SR45,
AT1G34041, AT5G02890, AT2G17360, AT2G22960, AT4G23970, AT2G38660, SUMM2, ATHAL3B, AT2G17787, AT3G11780, AT2G01610, WRKY20, AT1G78790, AT3G14067, AT1G61400, AT5G18330, AT5G16300, PGLP2, PI4K GAMMA 7, AT4G01355, AT1G48912, GolS3, AT3G28570, AT1G02710, AT5G55690,
GS1, AT4G31355, AT5G62510, UGT71C2, AT5G38030, OPT6, scpl29, AT1G02630, ARI1, AT1G67930, AT3G58250, OFP16, AT2G41945, AT2G19540, PPC3, AGL75, MUB5, PIP2;4, AT5G47430, AT2G36110, MLO11, AT1G20570, AT3G01142, AT1G17940, AT5G42610,
AT1G29200, AT1G33055, XIF, AT1G54890, SMP2, ENT7, RTFL12, AT2G22120, AT4G33370, BMY3, AT5G56890, EXO70C1, AT2G26370, FPF1, AT3G03580, ABH1, AT5G20370, VAB1, AT5G35950, AT1G48080, ATTRX4, AT1G20490, AT5G23710, AT5G41850, SPL14,
AT2G01160, MAP65-1, AT5G51390, AT3G09100, AT5G35230, PAF1, AT5G24820, EEL, BFN1, CDC48C, AT5G43450, AT3G61962, AT3G01230, AT2G45500, RIC5, AT1G13310, AT5G43950, AT5G16453, NP2, AT3G52730, ERF1, AT5G17340, AT5G50011, AT2G38180, AT5G11600,
CLE45, ZIM, AT3G57160, GSR 1, NIT1, AT3G50910, AT4G34500, NRPB7, DGS1, GATA29, RAB7A, AT5G46610, OPT2, AT1G80140, CIPK15, AT1G02110, MYB2, AT4G33770, ATSPO11-1, TAO1, AT3G05430, AT1G45545, AT1G34050, AT5G60700, TPI,
AT4G32600, SNZ, AT5G16940, AT3G08750, SCL5, COX10, AT2G42550, DYL1, CYP714A1, LUL3, AT3G10860, PPa2, NHL8, AT3G55677, AT4G02210, SAUR63, AT4G19800, MBD10, AT1G18410, CYP709B1, ECT5, FLD, AT4G38070, GSTU22, AT4G17680,
AT3G58900, AT5G46915, AT2G28440, PTR2, AT5G18750, FKBP15-1, AHA10, AT5G23490, AT5G24260, AT1G30455, AT5G15810, CDC48, AT5G05960, PGP1, ET2, LAF1, ACOS5, AT1G29180, AT3G05280, OTP43, AT5G62820, SEN1, ROS4, GH9A1, AT1G62935,
AT5G01090, AT3G48570, ACHT2, AT4G31000, UPM1, AT3G16800, bHLH39, AT2G41910, AT3G16750, PROPEP2, MIR842, AT5G37790, PAL4, AT1G77765, XTH12, AT3G44570, NADK2, AT2G22730, AT1G19110, AT1G64840, VPS28-2, AT3G04480, SAUL1, MAC5A, AT2G20500,
AT1G22800, AT2G05400, TOPP6, AT2G36730, AT5G37170, DUT1, AT5G11480, PERK8, AT2G20590, CRSH, AT1G64830, AT3G57780, AT3G43432, AT1G30300, NAM, AT3G56880, YLMG2, AT3G49740, scpl18, AT5G11290, AT5G63120, UBQ7, WYR, AT5G16590, AT2G43261,
PGK, TET10, AT1G67600, AT4G23380, AT1G69485, TRM30, AT1G80510, AT5G40810, PHT4;1, AT1G69340, AT3G15800, ARPC1B, AT4G22610, AT3G44006, AT1G05520, AT1G67540, AT2G44210, NET2C, AT3G09340, DiT1, AT1G27070, UGT78D2, PEX7, WR3, RLP29,
AT1G01770, MCC1, AT5G01750, AT5G11620, AT5G06800, LCR17, AT1G36640, FEZ, AT1G08160, ETFBETA, NAC102, AT2G29040, AT5G56730, DMC1, AT3G54530, AT1G65720, AT2G30530, CAD1, MIR773a, AT1G66330, UPL6, AT1G68160, AT3G21910, TRB3, AT5G18540,
AT1G67460, AT5G48320, NTT1, AT2G23390, AT2G36670, AT4G16710, AT1G03106, AT5G20190, CYP705A6, AT3G29375, AT1G77600, AT1G70430, CYP94C1, AT5G42170, AT5G02860, IRT1, AT4G18440, FYPP3, AT4G35660, AT2G19680, AT2G21040, HEMB1, AT3G63290, AT2G38000, AT1G51380,
AT1G21540, scpl21, AT3G04040, SAUR22, AT3G16560, AT1G56345, ILR2, AT1G06270, AAK6, AT1G13810, AT5G61400, AT3G46930, AT4G26660, SKS1, AT1G53690, AT3G49744, AT1G61320, UBQ3, AT5G67490, AT4G27875, ANNAT3, KEA1, NAC101, AT1G70505, AT5G53440,
AT3G14205, AT2G46787, PRXR1, AT2G24380, ELC, AT5G55400, BZO2H1, AT2G30540, AT5G27770, LPPepsilon2, AT1G20800, AT3G25130, AT1G42525, AT4G32130, SHB1, ACR6, AT1G15385, AT3G07900, AT1G49560, AT4G02610, CUL1, QSOX2, AT1G64850, AT1G48070, AT1G35610,
AT1G60783, AT3G26050, AT3G50550, SNX2b, AT3G29450, AT5G14390, AT5G55450, AT1G48040, AT1G05510, BZIP53, EGY2, TCP1, AT3G25120, AT5G49000, IMPA-4, AT4G34588, NAC077, AT1G33910, AT3G56250, AT4G32950, AT5G62830, AT4G26280, AT4G37175, ROPGEF2, AT3G26730,
AT4G36510, DER1, AT4G37170, AT5G51730, SIM, AT3G60540, UTr7, AT3G28550, ROT3, AT1G18550, AT4G39970, AT3G17030, PAE2, ACT11, AT4G31441, AT5G63130, AT5G02080, MAPKKK21, UBC8, AT3G45555, AT2G45250, ZIP4, AT5G26840, AT5G20181, AT1G16930,
AT4G28811, ERD3, AT3G47170, AT3G16432, AT1G05280, AT2G33760, ML5, ORG1, UCH3, AT4G08875, BBX12, SNOR30, EXPA4, AT5G02220, AT1G17360, AT4G18740, AT3G60070, AT1G27090, FLA12, AT5G21080, VDD, AT1G12805, AT1G04945, AT4G23885, AT4G21323,
AT2G17160, AT1G52155, AT1G10380, BZIP34, AT2G38640, RDM1, AT2G27315, AT1G30473, AT5G36130, AT1G09640, ORC2, RDR6, AT1G80500, UNE14, AT3G58110, ACBP3, AT5G05820, AT5G06670, PDLP4, AT1G06900, AT3G01790, AT1G52330, AT3G57750, PHP, AT4G19390,
AT3G18940, AT1G27550, AT2G18590, AT1G03350, MIR778, AT5G32450, AT3G01516, PRS2, AT5G13760, AT1G07190, AT1G29140, AT4G13110, AT1G47271, VHA-A1, AT4G39050, AT1G14315, AT3G49055, D6PKL1, AT3G05936, AT1G13200, AT3G57680, AT2G15500, AT4G10820, DRS1, MAB1,
AT3G03170, AT5G55210, AT5G01365, AT1G35780, AT1G69510, AT5G40595, SIGF, AT3G51075, AT3G09030, BRD4, AT1G11110, AT2G29060, AT1G33710, AT1G72460, MEE56, emb2394, AT3G16840, AT2G45245, UXS6, AT1G03022, AT1G35183, AT1G21327, AT4G32342, DGK5, AT4G10070,
APT4, AT1G68650, AT1G61700, AT1G55290, AT5G20170, AT3G29070, ETP1, AT4G10500, CYP72A9, AT3G20620, AT2G16030, AT1G51610, EXPA2, AT1G12810, FBA2, OPS, AT4G21215, AT5G56120, AT1G06170, NOI, AT5G67540, AT4G05310, RALFL2, AT4G09950, AT4G02540,
AT3G49550, AT5G20180, AT4G25940, AT3G01360, NRAMP3, RMV1, PCS2, AT4G17410, CHC1, AT5G18362, AT2G03010, SDH7, AT5G04320, DEG15, ECT7, AT3G49710, AT4G03115, PFD3, AT1G68420, AT3G62080, AT1G16480, PUB23, AT4G32240, AT4G27435, AT4G28480,
AUF2, PAB6, AT1G17930, SAG20, CRTISO, AT3G11165, AT1G78990, AT1G27750, AT3G24260, AT2G41360, AT5G06440, PCME, AT1G79090, WRNEXO, AT2G18270, ARP8, RR1, AT4G13500, AT2G37130, AT2G29810, YUC1, AT2G25220, CAN, AT5G51740, AT1G04780,
AT2G47880, AT4G37235, AT1G72480, GATA14, AT2G23060, YUC2, UAH, KCS13, ATMYC1, EML1, MLH1, AT1G23160, AT3G47130, AT4G22280, AT4G00585, AT5G04910, AT1G68180, SYP41, AT5G37890, MC3, RBP47B, AT1G33670, AT3G51280, AT3G50620, AT5G38820,
SYP81, MYB12, AT1G01230, AT1G54840, XBAT35, AT1G67890, AT3G03080, PAC1, AT1G66475, ATP-PRT1, AT3G21390, AT4G34360, AT5G23430, AT1G52700, UPF3, AT5G47700, AT1G78840, AT1G26773, SULTR3;4, SOT17, SDH2-3, RIC1, AT2G45023, AT3G25099, emb1187,
AT5G26800, AT2G36632, AT1G34042, AT5G11410, SR30, COR413IM1, AT1G73580, AT2G43500, AT5G47900, AT5G19840, AT1G19715, AT3G48030, SWA1, AT1G12800, AT2G27080, AT3G48460, AT2G21550, AT2G22400, OEP16-3, NAI2, LCR81, AT5G48590, AT1G76630, AT3G59950, AT5G13770,
AT5G28300, SEOa, AGL105, AT3G12880, CSLD6, AT5G64500, PAB3, AT4G16640, AT5G39020, UPS2, MIR169g, AT5G18250, AT1G74220, AT4G09360, RABA1d, AT1G20735, AT3G05060, BGAL12, AT2G34400, NTL, HB52, AT1G56190, AT5G41550, AT1G52430, AT4G19010,
AT1G14600, AT3G01980, AMT1;1, LOH2, AT5G64170, PAP6, COR15A, AT2G44280, AT4G27850, AT1G61780, AT4G09120, AT1G34770, AT1G71980, PUB17, AT4G18530, AT1G64100, CTEXP, RANGAP2, SYP23, AT3G27390, PSD2, XTH7, AT5G23650, AT5G55320, AT4G23000,
CAF1, AT1G24320, AT3G60080, AT4G21630, AT1G55750, LAC13, TAS1C, AT2G42885, AT1G55700, AT1G59833, AT3G22980, AT5G59945, NET3C, AT3G53580, HRS1, PATL2, PP2A-2, AT4G04980, AT5G67150, CRCK1, AT4G29100, AT1G16020, FRS7, GLU2, AT5G46660,
AT3G06760, ENODL22, AT3G22670, AT3G28190, MAM1, PHYC, AT5G56160, PUP7, AT3G03400, AT4G21366, AT1G55220, AT3G45810, RPA1A, AT5G12100, SCO3, NRT1.8, CIPK23, RVE8, PRXQ, AT3G05327, AT4G33130, NRPB9B, AT1G33750, RAP2.2, SDG2,
XPL1, ATML1, AT2G16340, TUA2, SLAH4, AT1G60230, AT3G24730, AT3G48060, AT5G44973, AT5G24810, SQS2, AT3G46990, AT4G22440, RGF3, AT5G08570, IPK2a, AT2G32580, SCPL49, AT3G52570, AT5G03440, AT5G51590, PRR9, AT5G51630, CYCD3;2, FKBP15-2,
AT5G06580, AT3G45090, URE, AT1G51440, AT3G12190, AT3G05675, AT3G28620, AT2G25570, AMT1;4, AT5G65166, YSL1, AT5G48270, AT3G50320, ENODL11, AT5G62576, SBT1.3, AT1G54790, SEC1A, AT1G80950, EPF2, RCI3, CRF1, AT3G16740, LBD35, EDA8,
WRKY32, AT2G14830, AT4G07950, AT3G44713, BUB3.1, AT1G12064, TPR16, MIR157c, NGA3, AT1G74730, ARFB1A, AT3G02120, TPS4, UGT84B2, CYCP3;2, AT4G00500, AT5G24180, ADH1, RBL1, ATRZ-1A, AT4G15390, PAH1, NRPB6A, AT3G62422, bZIP68,
AT5G09580, AT2G20070, UNG, SDR4, AT5G03110, CYP705A8, AT1G34200, MIR403, AT4G33550, AT5G14880, AT5G34780, AT1G33480, AT5G01130, MYB84, AT2G24830, AT2G20050, PELPK1, AT1G30090, AT3G26010, AT5G16880, ECT6, PCR11, MEF18, AT4G10050, AT2G15560,
NPY5, AT5G45560, AT5G51000, AT1G17160, AT2G41620, AT3G10439, RLF, AT1G79190, AT1G21500, AT5G35560, AT1G10000, MIR472, AT1G15330, CYP704A2, AT3G08990, NUDX23, AT2G19260, CRF5, AT1G76640, AT2G30984, AT4G20200, UVR8, AT1G20810, AT4G14500, GR-RBP5,
AT2G46915, AT2G29770, FDM1, AT5G22210, AT3G52240, AT5G41690, SNRK2.2, AT5G09910, AT3G21295, AT2G37050, AT5G20447, AT2G22620, PRK, AT1G14070, TED7, AT4G20920, AT2G18850, AT5G22860, AT4G35589, AT3G58300, AT4G00520, AT1G71850, AT3G24180, AT4G17612, AT4G08670,
MIR396b, AT1G64370, AT3G45660, ECR1, AT2G17830, AT2G39790, PAPS2, AT5G57340, AT2G21930, FAS1, SPP, LAS, AT5G48835, AT5G66985, AT3G14390, AT3G49480, AT1G11710, RTM3, AT5G62560, NOXY2, AT1G23640, AT5G27300, AT3G24830, AT5G03250, ELF4-L2,
NFXL2, AT3G25400, ABCC5, AT5G05240, AT1G55230, AT4G28230, RUP2, AT5G45640, ECT1, NFXL1, AT1G23270, CYSD1, AT4G35110, AT5G37690, AT3G63510, AT3G45285, AT5G20670, AT5G51490, AT4G00305, AT1G57613, APO2, PAP20, ZIP8, FC1, ATK4,
AT1G44780, AT4G19045, AT3G55310, AT5G37430, INDH, AT2G19700, AT1G12411, AT1G75388, AT5G60615, AT2G29020, AT5G43460, CXE17, LCR62, SIP1;2, AT3G52765, AT2G41480, AT5G38580, AT5G02180, AT1G53815, AT5G54990, AT2G17190, AT5G56325, MUR4, AT2G19920, AT1G78930,
AT4G05590, RLP55, EICBP.B, AT3G59500, AT4G34670, AT1G24360, AT3G44090, EML3, AT4G31450, ACS9, STP12, ITPK1, AT3G26370, AT3G21790, AT1G48745, AT5G44720, MTPB1, AT5G10745, SEX4, AT1G52070, AT1G53820, AT4G10890, MUR1, AT4G13730, MIR399c,
SEC8, AT3G46950, AT4G13968, NTRB, AT5G66940, GNA1, AT4G25620, SUR1, AT3G10035, LBD7, CDS5, LFY, HVA22F, AT1G64295, AT5G46220, AT4G16530, AT2G46040, RR2, EIF2 ALPHA, AT2G36500, AT2G35140, AT5G42510, AT3G59890, AT1G55625, AT5G53730,
AT1G31910, IQD31, AT1G45234, AT3G58320, AT1G48650, AT1G33090, AT4G34170, AT1G56680, MYB62, AT3G45673, SYP124, PAO1, AT5G37470, AT1G20040, SNM1, AT3G25240, AT5G05570, MRU1, AT5G59850, NDB2, AT1G23830, AT3G58290, AT4G14330, MSL2, AT4G30040,
PGDH, AT3G02250, MYB121, TPPG, AT3G21460, EDA30, AT5G20790, AT3G23700, AT1G10400, AT3G32960, ABO1, AT3G22210, AT3G06330, AT4G02840, NF-YC9, PAP24, AT4G33945, AT3G01030, AT3G51510, AT5G50460, AT1G34060, AT5G45350, AT1G16760, AT5G25080, AT3G18880,
AT2G23321, PIMT1, AT2G35765, AT3G55795, AT3G01130, AT3G07150, AT3G04780, AT3G44220, AT5G09300, TET5, AT5G64505, AT5G56452, ABCC4, AT2G26865, AT5G52080, AAR3, AT3G15590, AT3G61678, AT3G13120, EPR1, PAP14, FKBP12, AT4G26180, GAUT13, AT1G12290,
AT1G76230, ML3, ZYP1a, AT5G63940, AT2G29605, AT1G66190, AT4G10695, AT3G25233, EMB3111, AT5G45240, AT1G60370, AT3G20230, AT3G28958, NUDT24, AT3G53740, AT2G44320, VAMP723, AT4G18090, AT5G67390, GRP14, AT2G14290, GATA6, THO1, CMT2, DA1,
AT4G29240, AT3G02910, CYS1, PLA2-BETA, GAMMA-VPE, AT3G57630, AT4G10730, U4.2, PDIL5-3, PAP21, AT1G28640, PUP4, AT5G56710, AT2G36140, AT3G47070, RIN1, AT1G73660, AT5G49640, AT4G38495, AT2G16040, TPR4, AT2G35384, AT4G16475, SCPL43, AT5G61940,
RALFL34, SDE5, AT3G06019, RNR1, AT1G62420, AT3G20978, CCC1, AT5G39380, AT1G74570, AT1G62250, AT2G24250
